# Dendritic cell, Subcutaneous adipose tissue

Organism: Mus musculus
Source: CellMarker 2.0
Tissue: Subcutaneous adipose tissue
Condition: normal

Marker genes (2):
- Cd74 (CD74 antigen (invariant polypeptide of major histocompatibility complex, class II antigen-associated)): experiment (PMID 33707431)
- Cd83 (CD83 antigen): experiment (PMID 33707431)

Cell Ontology: CL:0000451
Papers: Asc-1 regulates white versus beige adipocyte fate in a subcutaneous stromal cell population. Nature communications 2021 (PMID 33707431)
